Organism: Mus musculus
Source: MSigDB 2026.2.Mm, GO biological process

Members (115):
- Nop14 (NOP14 nucleolar protein)
- Tsr2 (TSR2 20S rRNA accumulation)
- Rps9 (ribosomal protein S9)
- Bysl (bystin-like)
- Rpp40 (ribonuclease P 40 subunit)
- Nat10 (N-acetyltransferase 10)
- Mcat (malonyl CoA:ACP acyltransferase (mitochondrial))
- Gtf2h5 (general transcription factor IIH, polypeptide 5)
- Rps5 (ribosomal protein S5)
- Fau (FAU ubiquitin like and ribosomal protein S30 fusion)
- Imp3 (IMP3, U3 small nucleolar ribonucleoprotein)
- Utp15 (UTP15 small subunit processome component)
- Mettl15 (methyltransferase like 15)
- Rps3a1 (ribosomal protein S3A1)
- Wdr3 (WD repeat domain 3)
- Nsun4 (NOL1/NOP2/Sun domain family, member 4)
- Rps27 (ribosomal protein S27)
- Riok3 (RIO kinase 3)
- Surf6 (surfeit gene 6)
- Ak6 (adenylate kinase 6)
- Utp11 (UTP11 small subunit processome component)
- Tsr1 (TSR1 20S rRNA accumulation)
- Nol6 (nucleolar protein family 6 (RNA-associated))
- Krr1 (KRR1 small subunit processome component)
- Nom1 (nucleolar protein with MIF4G domain 1)
- Bms1 (BMS1, ribosome biogenesis factor)
- Abt1 (activator of basal transcription 1)
- Xrcc5 (X-ray repair complementing 5)
- Aatf (apoptosis antagonizing transcription factor)
- Fcf1 (FCF1 rRNA processing protein)
- Srfbp1 (serum response factor binding protein 1)
- Rps19bp1 (ribosomal protein S19 binding protein 1)
- Rps6 (ribosomal protein S6)
- Lsm6 (LSM6 homolog, U6 small nuclear RNA and mRNA degradation associated)
- Prkdc (protein kinase, DNA activated, catalytic polypeptide)
- Utp3 (UTP3 small subunit processome component)
- Rps28 (ribosomal protein S28)
- Rps12 (ribosomal protein S12)
- Rps15 (ribosomal protein S15)
- Wdr75 (WD repeat domain 75)
- Nop9 (NOP9 nucleolar protein)
- Nol11 (nucleolar protein 11)
- Npm1 (nucleophosmin 1)
- Pwp2 (PWP2 periodic tryptophan protein homolog (yeast))
- Rcc1l (reculator of chromosome condensation 1 like)
- mt-Rnr1 (12S rRNA, mitochondrial)
- Rps7 (ribosomal protein S7)
- Slx9 (SLX9 ribosome biogenesis factor)
- Exosc10 (exosome component 10)
- Nol7 (nucleolar protein 7)
- Dcaf13 (DDB1 and CUL4 associated factor 13)
- Rps24 (ribosomal protein S24)
- Ltv1 (LTV1 ribosome biogenesis factor)
- Utp4 (UTP4 small subunit processome component)
- Trmt112 (tRNA methyltransferase 11-2)
- Wdr36 (WD repeat domain 36)
- Utp6 (UTP6 small subunit processome component)
- Heatr1 (HEAT repeat containing 1)
- Rcl1 (RNA terminal phosphate cyclase-like 1)
- Nop58 (NOP58 ribonucleoprotein)
- Rps17 (ribosomal protein S17)
- Eral1 (Era like 12S mitochondrial rRNA chaperone 1)
- Noa1 (nitric oxide associated 1)
- Ngdn (neuroguidin, EIF4E binding protein)
- Rrp7a (ribosomal RNA processing 7 homolog A)
- Rps23 (ribosomal protein S23)
- Riok1 (RIO kinase 1)
- Wdr46 (WD repeat domain 46)
- Tfb1m (transcription factor B1, mitochondrial)
- Rps27a (ribosomal protein S27A)
- Imp4 (IMP4, U3 small nucleolar ribonucleoprotein)
- Rps14 (ribosomal protein S14)
- Utp14b (UTP14B small subunit processome component)
- Utp18 (UTP18 small subunit processome component)
- Nop56 (NOP56 ribonucleoprotein)
- Rrs1 (ribosome biogenesis regulator 1)
- Kri1 (KRI1 homolog)
- Rps16 (ribosomal protein S16)
- Ddx52 (DExD box helicase 52)
- Rps21 (ribosomal protein S21)
- Rps13 (ribosomal protein S13)
- Nob1 (NIN1/RPN12 binding protein 1 homolog)
- Snu13 (SNU13 homolog, small nuclear ribonucleoprotein (U4/U6.U5))
- Rps25 (ribosomal protein S25)
- Rps11 (ribosomal protein S11)
- Rrp36 (ribosomal RNA processing 36)
- Utp23 (UTP23 small subunit processome component)
- Nol10 (nucleolar protein 10)
- Pdcd11 (programmed cell death 11)
- Rps8 (ribosomal protein S8)
- Pdcd2 (programmed cell death 2)
- Tbl3 (transducin (beta)-like 3)
- Dimt1 (DIM1 rRNA methyltransferase and ribosome maturation factor)
- Mphosph10 (M-phase phosphoprotein 10 (U3 small nucleolar ribonucleoprotein))
- Rps15a (ribosomal protein S15A)
- Rps19 (ribosomal protein S19)
- Mettl17 (methyltransferase like 17)
- Ercc2 (excision repair cross-complementing rodent repair deficiency, complementation group 2)
- Pno1 (partner of NOB1 homolog)
- Wdr43 (WD repeat domain 43)
- Utp25 (UTP25 small subunit processome component)
- Noc4l (NOC4 like)
- Rps10 (ribosomal protein S10)
- Utp14a (UTP14A small subunit processome component)
- Riok2 (RIO kinase 2)
- Fsaf1 (40S small subunit processome assembly factor 1)
- Rpsa (ribosomal protein SA)
- Rbfa (ribosome binding factor A)
- Dhx37 (DEAH-box helicase 37)
- Rrp9 (ribosomal RNA processing 9, U3 small nucleolar RNA binding protein)
- Utp20 (UTP20 small subunit processome component)
- Dnttip2 (deoxynucleotidyltransferase, terminal, interacting protein 2)
- Rps4x (ribosomal protein S4, X-linked)
- Emg1 (EMG1 N1-specific pseudouridine methyltransferase)
- Fbl (fibrillarin)

Set: GOBP_RIBOSOMAL_SMALL_SUBUNIT_BIOGENESIS
ribosomal small subunit biogenesis
Exact source: GO:0042274
